microRNA set: GTPase activator activity (GO:0005096)
Species: Rattus norvegicus
Database: miEAA, GO Annotations indirect mature

microRNAs (6):
rno-miR-212-3p, rno-miR-34c-5p, rno-miR-132-3p, rno-miR-1-3p, rno-miR-145-5p, rno-miR-335
